Gene list: coronary artery disease
Species: Homo sapiens
Database: Harmonizome dataset DISEASES Experimental Gene-Disease Association Evidence Scores
Description: An artery disease that is characterized by plaque building up along the inner walls of the arteries of the heart resulting in a narrowing of the arteries and a reduced blood supply to the cardiac muscles. (Human Disease Ontology, DOID_3393)
Set type: disease
Association: gene-disease associations by integrating evidence from experimental studies
Measurement: genetic association by data aggregation from genome-wide association and other genetic association studies

Genes (19):
- PHACTR1 (phosphatase and actin regulator 1)
- CELSR2 (cadherin EGF LAG seven-pass G-type receptor 2)
- MRPS6 (mitochondrial ribosomal protein S6)
- MIA3 (MIA SH3 domain ER export factor 3)
- SMARCA4 (SWI/SNF related BAF chromatin remodeling complex subunit ATPase 4)
- CXCL12 (C-X-C motif chemokine ligand 12)
- WDR12 (WD repeat domain 12)
- C12orf42 (chromosome 12 open reading frame 42)
- MTARC1 (mitochondrial amidoxime reducing component 1)
- RCSD1 (RCSD domain containing 1)
- SLC22A3 (solute carrier family 22 member 3)
- CLEC14A (C-type lectin domain containing 14A)
- COL4A2 (collagen type IV alpha 2 chain)
- TENM1 (teneurin transmembrane protein 1)
- PPP4R2 (protein phosphatase 4 regulatory subunit 2)
- LZTS1 (leucine zipper tumor suppressor 1)
- LTA (lymphotoxin alpha)
- SETBP1 (SET binding protein 1)
- ADAMTS7 (ADAM metallopeptidase with thrombospondin type 1 motif 7)
